Organism: Caenorhabditis elegans
Source: WormEnrichr library GO Biological Process AutoRIF
Set type: genes linked to the term through PubMed papers that mention both

Genes (35):
- alg-1 (Protein argonaute-1)
- alg-3 (Argonaute (plant)-Like Gene)
- arl-8 (ADP-ribosylation factor-like protein 8B)
- ccr-4 (poly(A)-specific ribonuclease)
- csr-1 (Piwi domain-containing protein)
- drh-3 (Helicase ATP-binding domain-containing protein)
- ego-1 (RNA-directed RNA polymerase)
- ekl-1 (Tudor domain-containing protein)
- ergo-1 (Piwi domain-containing protein;Piwi-like protein ergo-1)
- eri-12 (Enhanced RNAI (RNA interference))
- gfl-1 (YEATS domain-containing protein)
- henn-1 (Small RNA 2'-O-methyltransferase)
- hif-1 (Hypoxia-inducible factor 1;PAS domain-containing protein)
- hmg-1.2 (High mobility group protein 1.2)
- hpl-2 (Chromobox protein homolog hpl-2)
- hrde-1 (Argonaute protein hrde-1)
- hsp-16.1 (Heat shock protein Hsp-16.1/Hsp-16.11)
- lem-2 (LEM protein 2)
- lin-35 (Retinoblastoma-like protein homolog lin-35)
- mes-4 (Histone-lysine N-methyltransferase mes-4)
- morc-1 (ATPase morc-1)
- mrg-1 (Mortality factor related protein 1)
- nrde-1 (Dynein regulatory complex subunit 7;SWIM-type domain-containing protein)
- nrde-2 (Nuclear exosome regulator NRDE2)
- nrde-3 (Nuclear RNAi defective-3 protein)
- nrde-4 (ANK_REP_REGION domain-containing protein)
- ntl-9 (CCR4-NOT transcription complex subunit 9)
- nurf-1 (Bromo domain-containing protein;Bromodomain-containing protein;DDT domain-containing protein;Nucleosome-remodeling factor subunit NURF301;Nucleosome-remodeling factor subunit NURF301-like)
- rde-10 (RNA interference defective protein 10)
- rde-4 (DRBM domain-containing protein)
- rnst-2 (Ribonuclease T2 protein rnst-2)
- set-25 (Histone-lysine N-methyltransferase set-25)
- set-32 (SET domain-containing protein)
- smo-1 (Small ubiquitin-related modifier)
- zfp-1 (Zinc finger protein zfp-1)

Gene list: chromatin silencing by small RNA (GO:0031048)
